# intracellular mRNA localization (GO:0008298)

Organism: Danio rerio
Source: FishEnrichr library GO Biological Process GeneRIF
Set type: genes linked to the term through PubMed papers that mention both

Genes (9):
nanog mos wnt8a yap1 dazl btr22 wwtr1 ccnd1 grip2a
